Organism: Drosophila melanogaster
Source: Alliance of Genome Resources disease annotations
Evidence codes: IEA electronic annotation

Associated genes (2):
- nAChRalpha1 (nicotinic Acetylcholine Receptor alpha1): implicated via orthology, IEA based on CHRND (Hsa)
- nAChRbeta1 (nicotinic Acetylcholine Receptor beta1): implicated via orthology, IEA based on CHRND (Hsa)

Disease: congenital myasthenic syndrome 3B
A congenital myasthenic syndrome characterized by autosomal recessive inheritance of postsynaptic neuromuscular junction defects resulting in rapid decay in endplate current and a failure to reach the threshold for depolarization and early onset progressive muscular weakness that has material basis in homozygous or compound heterozygous mutation in the CHRND gene on chromosome 2q37.
Identifier: DOID:0110665
Synonyms: CMS3B; congenital myasthenic syndrome 3B, fast-channel
Parent terms: is a autosomal recessive disease; is a congenital myasthenic syndrome; is a Congenital Myasthenic Syndrome, Fast-Channel
